GO term: RNA splicing, via transesterification reactions
Species: Arabidopsis thaliana
Database: Gene Ontology annotations
Description: Splicing of RNA via a series of two transesterification reactions.
Identifier: GO:0000375
Parent terms: is a RNA splicing
Child terms with annotated genes: RNA splicing, via transesterification reactions with guanosine as nucleophile (1); RNA splicing, via transesterification reactions with bulged adenosine as nucleophile (271)
Aspect: biological process
Evidence codes: IEA electronic annotation

Genes annotated directly: involved in, IEA (7):
- CRS1 (maize chloroplast splicing factor-like protein)
- AT2G43770 (Transducin/WD40 repeat-like superfamily protein)
- CFM2 (CRM family member 2)
- CFM3A (CRM family member 3A)
- CFM3B (CRM family member 3B)
- EMB1865 (CRS1 / YhbY (CRM) domain-containing protein)
- AT4G29750 (CRS1 / YhbY (CRM) domain-containing protein)

Further genes annotated to more specific terms (264):
AT5G12280, AT2G33730, AT1G07170, AT2G44200, CAF1, EMB2770, AT2G36130, SAP130a, AT1G20580, AT5G06420, AT3G23325, MOS2, RS2Z33, AT5G25500, FIO1, PRP40A, EMB2769, AT5G46920, HSP60, AT3G07860, ABH1, AT1G66345, AT3G43250, AT4G35500, AT1G06960,
AT4G01000, STIPL1, EMB2729, PRL1, AT3G48840, SCL30, PMH2, smB, CPSF30, PRP39-2, emb2444, AT5G63370, ILP1, AT3G45950, WTF1, AT4G02840, AT5G27860, AT4G22285, AT3G61360, AT2G05720, APO1, GRP7, AT4G14342, EMB976, ATO,
AT5G45990, AT3G09620, EMB2765, AT3G11500, AT4G22410, AT1G28060, RAD52-1, AT2G27790, AT3G27600, AT5G17440, AT2G30000, PRP40B, RIK, AT5G09065, AT5G25340, AT3G07590, AT5G25230, AT1G17130, AT2G29430, SR45a, AT2G42330, UBL5, AT5G59860, AT2G32600, AT1G03910,
AT4G22350, AT5G09210, U1A, AT4G22380, AT4G31010, nMAT1, AT1G54590, AT5G51300, AT1G14640, ATU2AF35A, ELF9, AT5G51410, ATSRL1, emb1138, AT3G26020, LSM6B, AT3G44850, AT4G16200, AT1G02330, RS40, emb1220, CCR1, AT5G06520, AT1G80930, AT1G51380,
AT3G16010, AT1G09230, AT5G13970, AT1G13350, LSM6A, RSZ22, SCL33, AT1G01350, AT4G21660, AT1G74350, AT3G45180, AT3G56790, MOS4, AT5G62290, AT1G10320, RS31, SKIP, LSM8, WTF9, AT4G07135, AT4G08580, EMB3011, CDC5, AT5G13310, AT2G40650,
AT1G03140, SUA, ATU2AF65A, AT4G11970, AT3G51110, AT1G01940, AT5G44500, DDL, SAC3A, AT1G18050, SMP1, U2.17, U6acat, AT5G09315, AT2G47640, AT5G41770, SmD3, U2.4, PMH1, CBP20, AT1G52730, AT1G25988, APO2, SMU1, EMB3123,
AT3G48835, AT2G33435, AT3G44785, AT4G21110, AT4G33370, AT5G19350, DBR1, AT3G10845, AT5G20160, AT4G12600, AT4G38780, AT1G25682, AT3G27550, AT5G04050, OTP51, AT4G36980, emb1644, AT4G25020, AT5G28740, AT3G46020, AT4G01400, SC35, AT3G15610, SAD1, AT1G14650,
SMP2, DRT111, emb1507, AT3G62840, AT3G14700, AT3G13210, AT2G32050, AT5G54890, AT5G64270, EMB25, AT3G03970, AT2G43370, SAP130b, AT3G05760, AT3G48120, AT1G54380, U2AF35B, AT3G26560, EIF4A-III, AT1G80060, SR45, LSM3B, U5.10, AT2G43960, AT1G10580,
LIS, AT4G34140, AT1G60900, CAF2, AT3G06455, PRP39, LSM2, AT2G04435, AT4G30330, SIC, SMU2, U2B'', U1-70K, MAC3B, AT3G49130, AT2G42270, SCL30A, AT1G28180, EMB2816, YLS8, U6-29, AT1G70400, AT1G31870, AT1G49590, AT3G16650,
AT3G53640, AT3G07790, AT1G20920, U2.6, SRPK4, AT5G51280, LSM3A, AT1G54385, MEE5, AT3G24730, AT5G27300, RSZ21, AT2G42510, AT5G17900, AT2G14285, UNE6, AT1G66510, SCL28, U2A', U11/U12-31K, RS41, SNRNP-G, AT4G01023, AT3G55930, AT5G58020,
AT2G18740, AT3G18790, RS2Z32, AT1G13030, DOT2, AT2G17530, AT3G25840, SUS2, AT4G03120, AT3G47120, AT1G15470, MAC3A, AT5G56900, RUXF
